microtubule bundle formation
Macaca mulatta, Gene Ontology annotations

A process that results in a parallel arrangement of microtubules.

Identifier: GO:0001578
Synonyms: microtubule bundling
Parent terms: is a microtubule cytoskeleton organization
Child terms with annotated genes: axoneme assembly (82)
Aspect: biological process
Evidence codes: IBA biological aspect of ancestor; IEA electronic annotation; ISS sequence or structural similarity

Genes annotated directly (3):
- AAAS (aladin WD repeat nucleoporin): involved in, IEA; IBA
- GAS2L1 (growth arrest specific 2 like 1): involved in, IEA; IBA; ISS
- GAS2L2 (growth arrest specific 2 like 2): involved in, IBA; IEA; ISS

Genes annotated directly: involved in, IEA (10):
- CAPN6 (calpain 6)
- CCDC66 (coiled-coil domain containing 66)
- KIF20A (kinesin family member 20A)
- MAP1S (microtubule associated protein 1S)
- MAPRE1 (microtubule associated protein RP/EB family member 1)
- MARK4 (microtubule affinity regulating kinase 4)
- NUMA1 (nuclear mitotic apparatus protein 1)
- PLK1 (polo like kinase 1)
- PSRC1 (proline and serine rich coiled-coil 1)
- SPAST (spastin)

Genes annotated directly: involved in, IBA (12):
MAP7D3, NCKAP5, TPPP2, TTLL6, TRIM46, CCSER2, MAP7D1, MTCL1, MAP7D2, LOC100430938, MAP7, NAV1

Genes annotated directly: involved in, IBA; IEA (4):
TPPP NCKAP5L CDK5RAP2 TPPP3

Further genes annotated to more specific terms (82):
DNAI3, A0A1D5QA68, HOATZ, CCDC63, CCDC39, LOC696443, MEIG1, DRC7, DRC2, JHY, DNAI4, IFT56, DNAAF6, ODAD4, CFAP91, DNAAF19, TTLL3, CFAP157, CFAP65, CFAP20, CFAP43, DNAAF4, DNAJB13, DAW1, DNAH8,
DNAAF11, DCLK1, SPAG16, DNAH1, DNHD1, DNAI2, RSPH6A, LRGUK, TTC12, DNAAF3, CFAP47, DRC4, DNAAF5, HYDIN, BBOF1, DCX, ZMYND10, DNAH5, DNAI1, FOXJ1, STK36, DNAH2, TBC1D21, TTLL5, CEP131,
HIGD1A, SELENOI, RSPH9, DNAH3, ODAD3, SPACA9, CFAP58, PIERCE2, RSPH1, CPLANE2, CCDC146, LRRC61, DNAL1, ARMC2, DRC9, DNAAF2, CFAP46, ZMYND12, LRRC23, CFAP97D1, DNAH7, DNAAF1, TPGS1, MNS1, SPAG17,
CFAP206, SPEF2, TTLL1, RSPH4A, PIERCE1, TTLL8, CFAP44
